Organism: Homo sapiens
Source: Harmonizome dataset TargetScan Predicted Conserved microRNA Targets
Set type: microRNA
Association: target gene-microRNA associations predicted using conserved miRNA seed sequences
Measurement: association by computational motif search

Genes (178):
FAM53C, HS3ST1, MCCC2, ZNF697, GRHL1, EFHC2, YAF2, ZNF816, DENND10, MIER3, CCDC178, PIK3C2A, QTRT2, NDFIP1, GMNC, DYNC1I1, ZSCAN31, PPP1R11, AXIN2, ZC3H10, PALM2AKAP2, NIPBL, CREBL2, STYX, IP6K1,
SLC43A2, GSK3B, AFF3, MAGI2, GRIA1, EIF4E, CCNG2, WASF3, DHX33, OLFML2B, ZBTB21, CT62, ATXN7L3, FAXC, ZCRB1, KCNAB1, CALM2, NUP153, BAHD1, GTF2I, BICRAL, GNRHR, AQP1, DNAJC3, ZFP36L1,
BEND4, ZNF770, ANKFY1, NHLH2, H2AJ, EDA, PSD3, ATP2B1, ZNF701, PCDHB5, SPTY2D1, EIF2AK3, SLC38A2, ENPEP, TAF9B, HOMEZ, NUP50, STAG3L4, LRRTM2, SEPTIN7, UNC5B, TEAD1, SH2B3, CDH2, ADRB1,
PTCH1, CBX5, CLASP1, PCBP2, ADAMTS6, ARHGAP24, SLC12A2, ADD2, CLLU1, GFRA2, ARHGEF26, MC2R, CALB1, SYT11, CCER1, TMEM132D, METAP2, SHISA9, NACC2, MEX3C, HAUS6, ZMYM2, KMT2D, SERAC1, TMTC3,
NRP2, SLITRK5, DLG3, TMEM33, FAM133A, SLC17A8, DIPK2B, KDM5A, TLK2, PAPOLG, PPP1R9B, AKAP6, BACH2, HNRNPA3, HIPK2, RAB31, FMN1, HCAR2, HCAR3, GARRE1, HIPK1, SEMA6A, NEO1, CNOT2, CTNND2,
MAP3K2, LPIN2, AGO1, SCN3A, JARID2, LRATD1, SIAH3, BRWD1, USP54, CAV1, MAFK, RGS7BP, WWTR1, HTR2C, RTKN2, CREB5, TSHZ2, BCL9, THRB, CACNG2, CELF2, WBP1L, HYCC2, EBF1, VPS53,
ANTXR2, ZBTB40, TMEM182, SPOCK2, DGCR2, NFIA, PLAGL2, PTGR3, SLC24A2, GPR26, ANKH, NRK, NFIB, GABRB3, PURB, REPS2, KLHDC10, TMEM242, CHTF8, S1PR3, MBNL3, RORA, CPLX2, DYRK1A, DPY19L3,
PRKCE, CTC1, PDPK1

Gene list: hsa-miR-1246
microRNA 1246. microRNAs (miRNAs) are short (20-24 nt) non-coding RNAs that are involved in post-transcriptional regulation of gene expression in multicellular organisms by affecting both the stability and translation of mRNAs. miRNAs are transcribed by RNA polymerase II as part of capped and polyadenylated primary transcripts (pri-miRNAs) that can be either protein-coding or non-coding. The primary transcript is cleaved by the Drosha ribonuclease III enzyme to produce an approximately 70-nt stem-loop precursor miRNA (pre-miRNA), which is further cleaved by the cytoplasmic Dicer ribonuclease to generate the mature miRNA and antisense miRNA star (miRNA*) products. The mature miRNA is incorporated into a RNA-induced silencing complex (RISC), which recognizes target mRNAs through imperfect base pairing with the miRNA and most commonly results in translational inhibition or destabilization of the target mRNA. The RefSeq represents the predicted microRNA stem-loop. [provided by RefSeq, Sep 2009] (NCBI Entrez Gene Database, 100302142)
Link: http://www.targetscan.org/cgi-bin/targetscan/vert_70/targetscan.cgi?mirg=hsa-miR-1246
